# decreased duration of mitotic cell cycle DNA replication checkpoint

Organism: Schizosaccharomyces pombe
Source: PomBase single-locus phenotype annotations

A cell cycle checkpoint phenotype in which the duration of mitotic cell cycle arrest or delay due to regulation by the DNA replication checkpoint is shorter than normal. The DNA replication checkpoint normally prevents the initiation of mitosis until DNA replication is complete.

Genes whose perturbation gives this phenotype (3):
- chk1 (protein kinase Chk1): chk1-1 (amino_acid_mutation, Not assayed or wild type, microscopy) PMID:9135148
- rfc3 (DNA replication factor C complex subunit Rfc3): rfc3-1 (amino_acid_mutation, Not assayed or wild type, microscopy) PMID:10588638
- rqh1 (RecQ type DNA helicase Rqh1): rad12-502 (amino_acid_mutation, Not assayed or wild type, Western blot assay) PMID:32541066; rqh1-K547A (amino_acid_mutation, Not assayed or wild type, Western blot assay) PMID:32541066; rqh1-R563STOP (partial_amino_acid_deletion, Not assayed or wild type, Western blot assay) PMID:32541066; 5 more

Identifier: FYPO:0004360
Synonyms: decreased duration of mitotic cell cycle DNA replication checkpoint activation; reduced duration of mitotic cell cycle DNA replication checkpoint
Parent terms: is a abnormal mitotic cell cycle DNA replication checkpoint
